Transcription factor: AT5G17600
Species: Arabidopsis thaliana
Database: AGRIS AtRegNet

Unconfirmed direct targets, activated, PMID 25265867 (1):
- VND7 (vascular related NAC-domain protein 7)
